microRNA set: positive regulation of receptor catabolic process
Species: Homo sapiens
Database: miEAA, miRPathDB GO Biological process mature

microRNAs (1):
- hsa-miR-3973
